Organism: Xenopus tropicalis
Source: Gene Ontology annotations
Aspect: biological process
Evidence codes: ISS sequence or structural similarity

Genes annotated directly (1):
- loxl2 (lysyl oxidase like 2): acts upstream of or within, ISS

GO term: peptidyl-lysine oxidation
The oxidation of the terminal amino-methylene groups of peptidyl-L-lysine or peptidyl-5-hydroxy-L-lysine to aldehyde groups to form allysine or hydroxyallysine residues, respectively; these are intermediates in the formation of covalent cross-links between adjacent polypeptide chains in proteins such as collagens.
Identifier: GO:0018057
Parent terms: is a protein oxidation; is a peptidyl-lysine modification
